# snRNA modification

Organism: Homo sapiens
Source: Gene Ontology annotations
Aspect: biological process
Evidence codes: IBA biological aspect of ancestor; IDA direct assay

The covalent alteration of one or more nucleotides within snRNA, resulting in a change in the properties of the snRNA.

Genes annotated directly (1):
- MEPCE (methylphosphate capping enzyme): involved in, IDA PMID:17643375; IDA PMID:19906723; IDA PMID:24360279; IDA PMID:30559425; 1 more

Further genes annotated to more specific terms (6):
- DKC1 (dyskerin pseudouridine synthase 1)
- LARP7 (La ribonucleoprotein 7, transcriptional regulator)
- METTL16 (methyltransferase 16, RNA N6-adenosine)
- METTL4 (methyltransferase 4, N6-adenosine)
- NHP2 (NHP2 ribonucleoprotein)
- NOP10 (NOP10 ribonucleoprotein)

Identifier: GO:0040031
Parent terms: is a RNA modification; is a snRNA processing
Child terms with annotated genes: snRNA pseudouridine synthesis (3); snRNA methylation (1); snRNA (adenine-N6)-methylation (2)
